Mesenchymal cell, Colorectum, Colorectal Cancer
Homo sapiens, CellMarker 2.0

Cell Ontology: CL:0008019
Papers: TTPAL Promotes Colorectal Tumorigenesis by Stabilizing TRIP6 to Activate Wnt/β-Catenin Signaling. Cancer research 2019 (PMID 31018940)
Tissue: Colorectum
Condition: Colorectal Cancer

Marker genes (1):
- Vimentin: experiment (PMID 31018940)
